Organism: Mus musculus
Source: singleCellBase
Tissue: Skeletal muscle

Markers, PMID 30922843 (3):
- Ms4a1 (membrane-spanning 4-domains, subfamily A, member 1)
- Cd22 (CD22 antigen)
- Cd19 (CD19 antigen)

Cell type: B cells, Skeletal muscle
Papers: High-Dimensional Single-Cell Cartography Reveals Novel Skeletal Muscle-Resident Cell Populations
